Organism: Homo sapiens
Source: miEAA, TransmiR Transcription factors precursor

microRNAs (136):
hsa-let-7i, hsa-mir-10396a, hsa-mir-10525, hsa-mir-1199, hsa-mir-12122, hsa-mir-12130, hsa-mir-1227, hsa-mir-1266, hsa-mir-1278, hsa-mir-1285-1, hsa-mir-1288, hsa-mir-1293, hsa-mir-1302-3, hsa-mir-1303, hsa-mir-1306, hsa-mir-146a, hsa-mir-1539, hsa-mir-155, hsa-mir-181c, hsa-mir-181d, hsa-mir-1908, hsa-mir-21, hsa-mir-2277, hsa-mir-2909, hsa-mir-29b-2,
hsa-mir-29c, hsa-mir-3121, hsa-mir-3142, hsa-mir-3146, hsa-mir-3150a, hsa-mir-3157, hsa-mir-3163, hsa-mir-3164, hsa-mir-3166, hsa-mir-3171, hsa-mir-3174, hsa-mir-3175, hsa-mir-3194, hsa-mir-320b-1, hsa-mir-326, hsa-mir-335, hsa-mir-340, hsa-mir-342, hsa-mir-345, hsa-mir-3618, hsa-mir-3621, hsa-mir-3648-2, hsa-mir-3651, hsa-mir-365a, hsa-mir-3680-2,
hsa-mir-3912, hsa-mir-3940, hsa-mir-4256, hsa-mir-4259, hsa-mir-4260, hsa-mir-4285, hsa-mir-4292, hsa-mir-4296, hsa-mir-4435-1, hsa-mir-4435-2, hsa-mir-4470, hsa-mir-4485, hsa-mir-4498, hsa-mir-4503, hsa-mir-4504, hsa-mir-4519, hsa-mir-4520-2, hsa-mir-4677, hsa-mir-4712, hsa-mir-4715, hsa-mir-4716, hsa-mir-4727, hsa-mir-4738, hsa-mir-4741, hsa-mir-4742,
hsa-mir-4744, hsa-mir-4751, hsa-mir-4756, hsa-mir-4758, hsa-mir-4793, hsa-mir-4802, hsa-mir-5009, hsa-mir-5093, hsa-mir-5094, hsa-mir-548aq, hsa-mir-548ar, hsa-mir-554, hsa-mir-562, hsa-mir-568, hsa-mir-5684, hsa-mir-5692c-2, hsa-mir-5695, hsa-mir-5696, hsa-mir-584, hsa-mir-6070, hsa-mir-6077, hsa-mir-6090, hsa-mir-619, hsa-mir-625, hsa-mir-626,
hsa-mir-628, hsa-mir-630, hsa-mir-640, hsa-mir-6502, hsa-mir-6504, hsa-mir-6512, hsa-mir-6513, hsa-mir-658, hsa-mir-659, hsa-mir-661, hsa-mir-663a, hsa-mir-664a, hsa-mir-6752, hsa-mir-6757, hsa-mir-6775, hsa-mir-6780a, hsa-mir-6780b, hsa-mir-6781, hsa-mir-6786, hsa-mir-6789, hsa-mir-6829, hsa-mir-6837, hsa-mir-6840, hsa-mir-6844, hsa-mir-6846,
hsa-mir-6866, hsa-mir-6875, hsa-mir-6876, hsa-mir-6882, hsa-mir-7110, hsa-mir-762, hsa-mir-7854, hsa-mir-8089, hsa-mir-9-3, hsa-mir-92b, hsa-mir-9898

microRNA set: ZMYND8
